microRNA set: amino acid transmembrane transport
Species: Mus musculus
Database: miEAA, miRPathDB GO Biological process mature

microRNAs (5):
mmu-miR-412-3p mmu-miR-1983 mmu-miR-1b-3p mmu-miR-471-3p mmu-miR-3097-5p
